# NELF complex

Organism: Gallus gallus
Source: Gene Ontology annotations
Aspect: cellular component
Evidence codes: IBA biological aspect of ancestor; IEA electronic annotation

A complex of five proteins, designated NELF-A, -B, -C, -D, and -E in human, that can physically associate with RNP polymerase II to induce transcriptional pausing.

Genes annotated directly (2):
- NELFA (negative elongation factor complex member A): part of, IBA; IEA
- NELFE (negative elongation factor complex member E): part of, IEA; IBA

Identifier: GO:0032021
Synonyms: negative elongation factor complex
Parent terms: is a transcription elongation factor complex
